Gene set: superior
Species: Homo sapiens
Database: Harmonizome dataset GeneRIF Biological Term Annotations
Set type: biological term
Association: gene-biological term associations from literature-supported statements describing functions of genes
Measurement: association by literature curation

Genes (196):
TRPV5, KIF6, WFDC2, IL15, FLT1, IL2, MME, CD38, GFAP, NEU3, GDF5, MTOR, RECK, FABP3, APC, SLC1A2, HMX3, ADM, VIL1, PROC, LAMA5, CCN1, PTGDS, F3, TLR3,
RRM1, CDC73, CDKN2A, HBB, NES, HGF, ZAP70, IL23A, AGT, CNR1, RELN, FAS, UPK2, CRP, CD163, NPY2R, KMT2A, CD8A, TGFB3, SLC22A1, NPY1R, UCN, UCHL1, TOMM40, SLC22A8,
NTN1, PVALB, MIR548D2, MGMT, IL21, CD274, ADCYAP1R1, PPARG, NCF1, GABRB2, MIR548D1, FMR1, TNNI3, BDKRB2, SCGB2A2, DNAJB6, TNNT2, CDC42, P2RX3, EFNA2, NRG1, WWOX, GABRB3, IL7, PER3,
LIF, HAMP, ACE, TPMT, TERT, VASP, CD40LG, FN1, MECOM, GRIN1, TUBB4B, ADCY1, ANXA5, CD40, NPPB, PDGFB, TREM1, TRPV2, TLR4, COCH, C4B, F5, IGF1R, CALCA, SCNN1B,
PRKN, CST3, SCT, TNFRSF9, AMH, IFNG, SLC1A3, BMP2, EZH2, ENG, TP53, ERAP1, NFKB1, MMP3, DGCR8, NKX2-1, MUC1, TCN2, CYBB, IL10, ITGAV, SULT4A1, PLCZ1, VNN2, SOST,
YWHAG, MITF, PCA3, PLK2, CADM1, ULBP2, TRPV1, BMP6, DCDC2, CRBN, PRSS2, APOE, STMN2, VIPR1, REN, PDCD1LG2, SCGB1A1, NAPSA, ITGB3, SNCA, KISS1, PINK1, SLC6A4, HLA-A, ALDH2,
CXCL12, CD28, TNFSF12, BIRC5, LEP, MMP1, HTR2A, CGB3, FCGR3B, ERAP2, APOB, IL6, YBX1, PPP1R1B, MLLT3, MUC16, S100B, RPS14, KRAS, TFAP2C, MSLN, CTLA4, FCGR3A, AGTR1, SLC29A1,
KLK3, CPLX2, DNAJB8, PHOX2A, MFAP5, VEGFA, SIRT4, KIF21A, ADIPOQ, BCR, ERBB2, GABRA1, GRN, SLC7A5, TNFSF11, APOA1, PIP, EGFR, C4A, KISS1R, PHOX2B
